Organism: Mus musculus
Source: Alliance of Genome Resources disease annotations
Evidence codes: IEA electronic annotation

Associated genes (1):
- Chek2 (checkpoint kinase 2): implicated via orthology, IEA based on CHEK2 (Hsa)

Disease: Li-Fraumeni syndrome 2
A Li-Fraumeni syndrome that has material basis in heterozygous mutation in the CHEK2 gene on chromosome 22q12.1.
Identifier: DOID:0111504
Synonyms: cancer predisposition syndrome, CHEK2-related; LFS2; TPDS4; tumor predisposition syndrome 4; tumor predisposition syndrome 4, breast/prostate/colorectal
Parent terms: is a Li-Fraumeni syndrome; is a Tumor Predisposition Syndrome
